# Tim23 family (TIM23F)

Organism: Drosophila melanogaster
Source: FlyBase gene groups

Members (1):
- Tim23 (Translocase of inner mitochondrial membrane 23)

Identifier: FBgg0001911
Parent terms: subgroup of Tim17-related family (TIM17RF); subgroup of Tim23 translocase core subunits (TIMM23C)
